pseudohypoaldosteronism
Caenorhabditis elegans, Alliance of Genome Resources disease annotations

A heterogeneous group of disorders characterized by renal electrolyte transport dysfunctions. Congenital forms are rare autosomal disorders characterized by neonatal hypertension, HYPERKALEMIA, increased RENIN activity and ALDOSTERONE concentration. The Type I features HYPERKALEMIA with sodium wasting; Type II, HYPERKALEMIA without sodium wasting. Pseudohypoaldosteronism can be the result of a defective renal electrolyte transport protein or acquired after KIDNEY TRANSPLANTATION.

Identifier: DOID:4479
Synonyms: familial hyperpotassemia and hypertension; Familial Hypertensive Hyperkalemia; Familial Hypertensive Hyperkalemias; Pseudohypoaldosteronisms
Parent terms: is a renal tubular transport disease
Child terms with annotated genes: autosomal recessive pseudohypoaldosteronism type 1 (9)
Evidence codes: IEA electronic annotation; IMP mutant phenotype

Associated genes (13):
- asic-1 (Degenerin-like protein asic-1): implicated via orthology, IEA based on SCNN1B (Hsa)
- unc-8 (Degenerin unc-8): implicated via orthology, IEA based on SCNN1A (Hsa), SCNN1B (Hsa), SCNN1G (Hsa)
- wnk-1 (Serine/threonine-protein kinase WNK): implicated, IMP (tm487) PMID:18049475 | implicated via orthology, IEA based on WNK1 (Hsa), WNK4 (Hsa), Wnk (Dme), Wnk4 (Mmu)
- mec-4 (Degenerin mec-4): implicated via orthology, IEA based on SCNN1A (Hsa), SCNN1B (Hsa), SCNN1G (Hsa)
- kel-1 (BTB domain-containing protein): implicated via orthology, IEA based on KLHL3 (Hsa), Klhl3 (Mmu)
- del-1 (Amiloride-sensitive sodium channel subunit alpha;Degenerin del-1): implicated via orthology, IEA based on SCNN1A (Hsa), SCNN1B (Hsa), SCNN1G (Hsa)
- del-4 (Amiloride-sensitive sodium channel): implicated via orthology, IEA based on SCNN1A (Hsa), SCNN1B (Hsa), SCNN1G (Hsa)
- unc-105 (Degenerin-like protein unc-105): implicated via orthology, IEA based on SCNN1B (Hsa)
- cul-3 (Cullin family profile domain-containing protein;Cullin neddylation domain-containing protein;Cullin-3): implicated via orthology, IEA based on CUL3 (Hsa), Cul3 (Mmu)
- mec-10 (Degenerin mec-10): implicated via orthology, IEA based on SCNN1A (Hsa), SCNN1B (Hsa), SCNN1G (Hsa)
- asic-2 (Degenerin-like protein asic-2): implicated via orthology, IEA based on SCNN1B (Hsa)
- gck-3 (Germinal center kinase 3): implicated via orthology, IEA based on Stk39 (Mmu)
- deg-1 (Degenerin deg-1): implicated via orthology, IEA based on SCNN1B (Hsa)
